RPL29P11 (Homo sapiens): relations recorded in curated interaction databases

RPL29P11 interacts with CUL2 (BioGRID) [PMID 21145461]; FOXL2 (BioGRID) [PMID 25609649]; TP53 (BioGRID) [PMID 25609649].